microRNA set: NKX2-1
Species: Homo sapiens
Database: miEAA, TransmiR Transcription factors precursor

microRNAs (209):
hsa-mir-4540, hsa-mir-5698, hsa-mir-4765, hsa-mir-4787, hsa-mir-1206, hsa-mir-3115, hsa-mir-554, hsa-mir-103a-2, hsa-mir-3176, hsa-mir-6865, hsa-mir-6506, hsa-mir-591, hsa-mir-10525, hsa-mir-5094, hsa-mir-6780b, hsa-mir-629, hsa-mir-6746, hsa-mir-604, hsa-mir-6773, hsa-mir-7162, hsa-mir-6769b, hsa-mir-3143, hsa-mir-4648, hsa-mir-4504, hsa-mir-548k,
hsa-mir-614, hsa-mir-4758, hsa-mir-32, hsa-mir-3165, hsa-mir-7844, hsa-mir-330, hsa-mir-552, hsa-mir-4457, hsa-mir-7706, hsa-mir-3196, hsa-mir-101-2, hsa-mir-6750, hsa-mir-4526, hsa-mir-4715, hsa-mir-4440, hsa-mir-11401, hsa-mir-4721, hsa-mir-612, hsa-mir-7973-2, hsa-mir-619, hsa-mir-6839, hsa-mir-3117, hsa-mir-4667, hsa-mir-1537, hsa-mir-7153,
hsa-mir-190a, hsa-mir-938, hsa-mir-4458, hsa-mir-1269a, hsa-mir-339, hsa-mir-4435-2, hsa-mir-548as, hsa-mir-4511, hsa-mir-4439, hsa-mir-5047, hsa-mir-10399, hsa-mir-4481, hsa-mir-548z, hsa-mir-5587, hsa-mir-559, hsa-mir-33a, hsa-mir-6864, hsa-mir-7156, hsa-mir-103a-1, hsa-mir-5684, hsa-mir-6883, hsa-let-7g, hsa-mir-7855, hsa-mir-3160-1, hsa-mir-6736,
hsa-mir-6762, hsa-mir-3159, hsa-mir-26b, hsa-mir-4795, hsa-mir-6764, hsa-mir-3150b, hsa-mir-4256, hsa-mir-548s, hsa-mir-7-1, hsa-mir-3164, hsa-mir-1203, hsa-mir-4496, hsa-mir-3666, hsa-mir-6731, hsa-mir-135b, hsa-mir-5087, hsa-mir-6132, hsa-mir-4451, hsa-mir-4503, hsa-mir-4793, hsa-mir-4658, hsa-mir-664b, hsa-mir-6759, hsa-mir-3660, hsa-mir-4676,
hsa-mir-365a, hsa-mir-6749, hsa-mir-548o-2, hsa-mir-4640, hsa-mir-6842, hsa-mir-4260, hsa-mir-3158-1, hsa-mir-874, hsa-mir-6070, hsa-mir-4797, hsa-mir-8085, hsa-mir-4522, hsa-mir-640, hsa-mir-7854, hsa-mir-624, hsa-mir-6504, hsa-mir-6735, hsa-mir-6510, hsa-mir-3652, hsa-mir-5004, hsa-mir-572, hsa-mir-3605, hsa-mir-5197, hsa-mir-632, hsa-mir-301a,
hsa-mir-4434, hsa-mir-6090, hsa-mir-5191, hsa-mir-190b, hsa-mir-4691, hsa-mir-7109, hsa-mir-5009, hsa-mir-125b-1, hsa-mir-28, hsa-mir-6850, hsa-mir-6777, hsa-mir-4794, hsa-mir-3148, hsa-mir-4515, hsa-mir-6876, hsa-mir-6737, hsa-mir-4652, hsa-mir-1287, hsa-mir-3617, hsa-mir-4999, hsa-mir-6729, hsa-mir-6513, hsa-mir-219a-1, hsa-mir-1178, hsa-mir-10526,
hsa-mir-6816, hsa-mir-7973-1, hsa-mir-466, hsa-mir-1303, hsa-mir-9898, hsa-mir-3163, hsa-mir-151a, hsa-mir-548ap, hsa-mir-616, hsa-mir-100, hsa-mir-6819, hsa-mir-10396a, hsa-mir-454, hsa-mir-3189, hsa-mir-484, hsa-mir-548aa-2, hsa-mir-5680, hsa-mir-29b-2, hsa-mir-3064, hsa-mir-6745, hsa-mir-4506, hsa-mir-4703, hsa-mir-4651, hsa-mir-29c, hsa-mir-4328,
hsa-mir-33b, hsa-mir-6831, hsa-mir-6782, hsa-mir-4290, hsa-mir-193b, hsa-mir-4307, hsa-mir-3919, hsa-mir-3648-2, hsa-mir-4282, hsa-mir-143, hsa-mir-6878, hsa-mir-8082, hsa-mir-12118, hsa-mir-3194, hsa-mir-4310, hsa-mir-4756, hsa-mir-378h, hsa-mir-4435-1, hsa-mir-4766, hsa-mir-4663, hsa-let-7a-2, hsa-mir-4708, hsa-mir-3183, hsa-mir-551a, hsa-mir-1207,
hsa-mir-6516, hsa-mir-3972, hsa-mir-7850, hsa-mir-9986, hsa-mir-145, hsa-mir-3614, hsa-mir-661, hsa-mir-3675, hsa-mir-7113
